increased germinal center b cell number
Mus musculus (genes given as human orthologs), Harmonizome dataset MPO Gene-Phenotype Associations

greater number of rapidly cycling mature B cells which have downregulated IgD expression and exhibit high levels of binding by peanut agglutinin (PNA), and are involved in T-dependent immune responses; germinal center B cells are found typically in the germinal centers of lymph nodes and spleen (Mammalian Phenotype Ontology, MP_0008177)

Link: http://www.informatics.jax.org/searches/Phat.cgi?id=MP:0008177
Set type: phenotype
Association: gene-phenotype associations from phenotyping studies of knockout mice
Measurement: association by various assays depending on phenotype

Genes (14):
- ARHGEF1 (Rho guanine nucleotide exchange factor 1)
- RGS13 (regulator of G protein signaling 13)
- FASLG (Fas ligand)
- TYROBP (transmembrane immune signaling adaptor TYROBP)
- POLB (DNA polymerase beta)
- IL2 (interleukin 2)
- TNIP1 (TNFAIP3 interacting protein 1)
- AICDA (activation induced cytidine deaminase)
- PKN1 (protein kinase N1)
- WAS (WASP actin nucleation promoting factor)
- PTPN22 (protein tyrosine phosphatase non-receptor type 22)
- FCGR2B (Fc gamma receptor IIb)
- ITK (IL2 inducible T cell kinase)
- S1PR2 (sphingosine-1-phosphate receptor 2)
